# negative regulation of type B pancreatic cell apoptotic process

Organism: Homo sapiens
Source: miEAA, miRPathDB GO Biological process mature

microRNAs (1):
hsa-miR-6835-3p
